Gene list: PMC5589904-41598 2017 11366 MOESM2 ESM.xls-MM455 shMITF UP AND DOWN-Symbol
Species: Homo sapiens
Database: Enrichr library Rummagene signatures
Study: PMC5589904
Set type: gene sets mined from supplementary tables of open-access papers
Resource: https://rummagene.com/

Labelled up (1404):
DIAPH3, KIF16B, LTBP3, SESN3, VCPKMT, TGFA, CIP2A, RTL8A, MT1X, SDSL, APH1B, PCDH9, ERRFI1, VPS37D, STC1, INPP4B, DHFR2, SFT2D1, ISY1, RTCB, CTPS2, HES1, TMEM71, DGUOK, DPYSL2,
P4HB, CCNY, RAB11FIP3, ATP9A, ZNF90, DGKD, SRPRA, FCGR2A, DDRGK1, NSL1, IDNK, PAM, DENND1A, SEC63, SPSB2, SLC44A2, TFRC, FRMD8, LSM14A, WRNIP1, ENPP2, HIF1A, ALDOC, PIM2, SAE1,
UPK1A, NBN, DDB1, NPC1, RBBP9, NIPA2, DDHD2, TLE5, MPRIP, CPSF3, L1CAM, TRPM4, SDF4, IFT54, OLFML2A, ANTXR1, MRPS11, STN1, PPP4R3B, CTDSPL2, SLC30A1, ZNF362, NIF3L1, IL1RAP, OTOGL,
SH3GLB1, SLC9A1, GPSM2, IGFBP3, DNAJB4, TENT5C, SERPIND1, RPS23, CXCL16, DYNC1H1, TRIM6, PDE7B, OPHN1, DBNL, HBB, MRPS7, SOD2, KNTC1, ENO2, RAD54L, ARL4A, FOXD1, SET, GNG2, CSPG4,
CD34, EFNB2, GDF15, RORA, PRIM2, HNRNPH3, PARP1, LETMD1, MRPL43, CMAS, PTTG1IP, NDUFAF5, HOXD1, MFAP2, SKA3, ADAM23, PARP3, EDNRB, ANXA2, SLC25A36, CD44, CCL2, UNKL, HTATIP2, BTN2A2,
NUP37, DENND5B, TYMS, UROS, GLMP, CREG1, NR1H3, GPX7, ASS1, RAB22A, SMAGP, COL7A1, DCAF8, BZW1, IQGAP1, PRB3, CENPA, ARRDC3, PCNA, BTN2A3P, ADGRL4, CANX, NUDT6, ENO3, DHRS4,
RPS6KA3, WEE1, TMEM179B, FIBP, WFDC3, FKBP14, ZNF716, HEATR5A, ZNF22, NUP160, MRGPRX3, CTSV, ZNF708, MED16, HSPA13, MRAP2, HIPK3, FAF1, CKS2, PTPRR, ACOT7, SMC4, UBE2L3, HS3ST3A1, MAP4K5,
CRELD2, PLOD3, WFS1, LAMB3, CKAP2, TRAPPC1, ESYT2, SCCPDH, KLHL20, ROPN1B, ZNHIT3, KLK11, CENPW, UBL3, REEP5, SLAMF9, IARS2, BTN2A1, LARP4, COMMD3-BMI1, TGFBR2, GLG1, GSK3B, AP3D1, MAP1LC3B2,
AKIRIN1, NME7, ABCA6, CLDN3, GLTP, DUT, DNAJC3, XPO1, ZNF718, MTMR11, SCAF11, GTPBP8, OSBPL8, ATP6V0A1, MAPKAPK3, RRM2B, XPO5, FAM219B, LAMA5, SPAG9, TMEM45A, RAB8B, GRIK2, RANBP1, CUBN,
CEP78, GON7, NUP43, MAP3K1, ZNF595, ABCC2, NEIL3, ARV1, ITGA3, RPS7, SYS1, FAHD2B, RUSC2, SIVA1, PDLIM7, RAB17, VEGFA, HBD, TMEM87B, STAT2, SPEG, TOX2, LARP6, NCAM1, DUSP22,
ABCB4, NRCAM, PRKD1, NCK2, ZNF277, PPM1M, COL5A1, PTTG2, GLRX2, UBE2T, ULK1, N4BP2L2, GRB2, CLDN12, INTS15, GPAM, WWTR1, FOXM1, C1QTNF1, SERF2, NCAM2, DIAPH2, TIAL1, CYREN, PSMA1,
MX1, EEF1A1, ADAR, HNRNPCL2, ASCC2, TMEM230, ANXA2P2, CFDP1, HYLS1, LONRF3, VBP1, GPI, SLC2A14, CENPI, UBTD2, PAGR1, OGT, FAM86B1, DNAJC25, EBPL, S100A9, EDN1, BUB3, SDC1, BTG1,
SRSF6, HMGB1, DMAC1, DHX36, ADAM10, ZWILCH, SNRNP25, IPO5, ANTXR2, SPPL2A, SERPINB8, TIAM1, ABCA1, ABCC5, LMNB1, ZNF395, PCDH18, SPNS1, JAM2, AZIN1, DOLPP1, MED20, RFX3, MATN2, TM4SF19,
RPL13A, TFAM, GSDMD, STXBP6, TRAPPC6B, HAUS4, DHFR, MUC1, EEF2KMT, VRK2, ZFAND6, SLC66A2, CDC42BPA, IRAK2, LONP1, ITGAV, TCEAL5, NMD3, PRPS1, SLK, PHF19, DHRS4L1, SHROOM2, CNIH3, SPON2,
PPHLN1, TRIP6, SRRM2, SRPX2, SLC20A1, GOLGB1, CITED1, WDR41, PFN2, ELOVL4, VOPP1, CAB39, CCDC34, EPAS1, SNX13, TBC1D8B, TMEM158, DPYD, NLE1, MRPS16, ARHGEF3, SSRP1, AIF1L, ARSK, RMI1,
MND1, HAUS8, LFNG, FAM91A1, PLK4, UBR2, SALL1, CLTA, H1-0, RNASEH1, SPRR2E, UBR3, GAS2L3, COX7A2L, LRP10, UBR1, ALK, MEGF8, RTN4IP1, HINT3, MAN1C1, TSPAN5, TUBG1, PLXNA3, PHGDH,
YES1, ULBP2, FRZB, MRPL58, FLOT1, LAMTOR4, PEDS1, TRIP11, FABP3, SCG5, ORC6, TM2D2, AGAP1, WDR83OS, EXOSC9, ATOSB, PTTG1, HERPUD2, GPC6, TTPAL, MACIR, ATF2, RAB11FIP5, DCP2, TBPL1,
CD47, CMC2, GOLGA7B, PDCD2L, ATP2B4, ST8SIA5, ST6GAL1, GPC1, CD276, BHLHE22, RALGAPB, MAP3K11, PREPL, LRR1, PSRC1, USP13, WIPI2, UVRAG, OIP5, UBASH3B, LOX, CNRIP1, FHOD1, ST3GAL5, TPI1,
P3H2, ATRN, FZD6, ARFGEF2, SPRR2A, RIMKLA, TNFRSF10B, NOTCH3, DPP3, HOXC8, COX15, ZNF490, SLC39A10, GABARAPL3, PIGH, ATP1A1, PHF3, GOLM1, DCTD, TAOK2, RC3H2, PARD6G, DENND4B, NEK2, CALM1,
ANLN, USP3, SARAF, MTG1, RTCA, COL4A1, SKAP2, TMPO, DGCR6, ADAM15, MRPL47, TMED9, INTS4, MIS18BP1, UBR5, DMRT2, KCTD13, COX17, S100A11, RAB11A, MAP1B, MGAT2, HDAC9, PBRM1, ADGRF5,
LYSMD2, H2AZ1, PLA2G7, TM7SF3, IRF2BP2, GAL3ST4, PGK1, RABL2B, AIM2, GNG5, DUSP1, ANKRA2, LGR6, IFNGR2, YEATS2, PIK3C3, SMAP2, YPEL2, NICN1, LSM10, TMEM126A, CYCS, HEY1, H1-10, ANKRD11,
PRRX2, HK2, MAP2, MAN2A1, CD55, ROPN1, ATP10A, CCT5, B4GALNT1, PHB1, SLC25A45, PPP1R3C, FRS3, USP12, LIF, RBM47, RBL2, KCTD9, SPRR2B, ZNF143, NPAS2, MSI2, LRRC20, LYRM7, RCN1,
RTL8B, TRIB1, AUTS2, SERP1, CACYBP, FH, LRRFIP2, MTDH, DLG3, STX16, NCOA3, SSUH2, TBX3, EMX2, FXYD5, CDCA2, RIC8A, LPGAT1, DDIT4L, ATP6AP1, CALHM5, NBEA, PAK2, FAM174A, RHPN2,
WWP1, MMP1, KIAA1671, STAG1, HBA1, HNRNPCL4, DDX39A, IFITM3, C5, PXMP4, ALDH4A1, PTPRG, WLS, VAMP8, SMAD3, OXSR1, SWAP70, UBA7, VPS37A, TMEM163, STX4, FAM50B, UBE2G1, RO60, KIF3A,
RPS5, ZNF280D, SNRPB, DSCAM, GPD1L, B4GALT6, SH3KBP1, PPIC, IL13RA2, TMEM156, ITGA1, TMOD2, COPS2, DNAJB1, NCAPG, EGR3, TMF1, CRKL, COLEC11, RIOK3, ARPP19, PAWR, TBXAS1, DOCK7, FRMD8P1,
MCRS1, GNG10, DDX43, GSTZ1, CKLF, RPGR, IDS, HS2ST1, RPL39L, ULBP3, NEK6, H3-5, SLC35A4, MANSC1, ANAPC13, HYOU1, APOBEC3D, CNN2, KTN1, PDK3, CASP2, GNE, CLDN23, STT3B, RPP25L,
SLC2A3, PLSCR1, VAMP4, SLC15A4, ZP3, PRB1, ITPRIP, NPL, APOBEC3B, FKBPL, SLC45A2, GAK, STAU2, RASSF1, LPAR1, RECK, KIAA0319L, MIPOL1, APOBEC3H, LEPROTL1, MMD, SETSIP, IAH1, CLCC1, RSPH3,
TOR3A, NT5C3A, PXMP2, SEPHS1, CAMK2D, MED30, COL5A2, ZNF521, SLC38A10, PRIM1, DHRS4L2, SORCS1, KLHL21, APOBEC3G, PRR32, ERLIN1, TTL, SH2B3, KIF11, NIN, SAMD8, CEP44, SELENOI, LRP11, SERTAD1,
HNRNPA0, SHMT1, SYPL1, GALNT1, RBMS2, MARCKSL1, ARHGAP20, HMBS, H2BC5, COL19A1, EMC7, CORO2B, COG5, NRP1, KANSL2, LCP1, RUNDC3B, TBC1D20, NUP50, SPOUT1, TMEM134, PTTG3P, COL8A1, AVL9, ADH5,
CCNYL2, SCYL1, DUSP10, RFC5, RPL22, TTK, TDP1, CELSR3, OAF, FBLN1, KDM5B, APOBEC3F, MVP, SNTB1, SGO1, CMSS1, VPS26C, PLEKHO2, CENPU, ARMC1, KCNN2, MTCP1, SCUBE3, EOLA1, PRXL2C,
SNRNP40, UBE2N, BAG4, OSBPL3, SQLE, DCAF6, IMPA2, ANGPTL4, MYO5A, GFPT1, CCL20, ETNK1, MXRA7, CCNB1, MPZL1, ANKHD1, PRRX1, GSAP, DIABLO, PTPRK, EIF3F, MBP, MMP16, GLT8D1, XRCC6,
EMG1, DEXI, EEA1, DACT3, BCL2L12, MMP14, BRCA1, RABL3, TRIB3, MAL, APAF1, GNG5B, HMGB2, EOLA2, APOD, EGLN1, DDX46, SSBP2, ZNF512, ACAT2, MGMT, RAD51AP1, PRKAA1, F2R, EZH2,
PDHX, ALYREF, PCID2, MPZ, RAB6C, DNAJC25-GNG10, MAN1A1, P4HA2, SP110, ZNF117, HERC2, KATNBL1, COL1A2, KRT15, CTSZ, AGAP3, CFAP300, STMN1, MYH9, CXADR, NUF2, RNF128, OSBPL10, COASY, PSMB9,
IDH1, RAP1GAP, NCAPD2, PSMA2, B3GALNT2, EPOP, FXYD3, SRPRB, FUBP3, ANKHD1-EIF4EBP3, RPL34, PGM3, SPAG4, GADD45A, RPA3, FN1, ODC1, SEC16A, RNF217, SPP1, PAFAH1B1, MOB4, ARNT2, ZNF217, EPHX4,
B4GALT5, NOX4, CTSO, PCOLCE2, LTBR, PEX13, ATPSCKMT, ZDHHC4, BPNT2, CDKN3, PRSS3, MRPS9, IGF2BP3, BMP2, ZNF654, EXO1, MAD2L1, SPRY4, ARL6, CSNK1A1, ELMOD2, TGM2, CRIP1, TRMT5, KDM2A,
GGACT, RPL7L1, TANK, GNA12, CLCN3, DNM1L, JMJD1C, TMEM50B, QPCT, ULBP1, PRH2, EXOSC1, NUMB, LEPROT, KMT5B, METTL17, MFSD1, ZP1, SEC23B, TRIML2, FKBP1C, PRSS2, UBE2J1, CREBRF, TRAF1,
IFI44, NEFL, TRAF3, TERF2IP, ABHD2, CS, TOMM22, SPCS3, TNFRSF10D, SHISA2, CTPS1, FARP1, CPOX, DEPDC1, CRISPLD2, NUSAP1, CDK6, BRWD3, HOXA10, MAP1LC3B, GABARAPL1, CCNYL3, SEC24D, RNF103, DNAJC15,
PRPS2, MRPL11, UFM1, UBFD1, RGL1, TNFRSF10A, EFEMP1, ASB9, LARP7, PLXNB2, DPYSL4, SNURF, RBM3, ST6GALNAC2, SNX4, CLCN7, FAM107A, SLAMF1, MET, ADGRG1, PRSS1, TNFRSF10C, JPT1, GET1, RALA,
HADH, MNS1, TNPO1, ADAM12, NHP2, SAP30, SNRPF, TTC5, PEDS1-UBE2V1, CTSA, XBP1, KPNA6, PPP6R1, RTN4, UBQLN1, SAPCD2, TMEM131, IL11RA, FAM3C, PNMA2, CTSL, SMPDL3A, PC, KDELR2, DIPK2A,
FOXRED2, DHRS3, PLEKHA5, ISY1-RAB43, KPNA2, IL6, RAB5A, RFC4, DLC1, UGT8, ID3, AHCTF1, CALU, LAMA4, NACC2, MYBL1, EIF4EBP2, NRN1, MOSMO, KLHL29, LMBRD1, PLAU, MAP1S, ERI1, TRAM2,
MRGPRX2, DSCC1, PRH1, LDB2, TMEM140, ASF1A, FAM86B2, NAP1L1, RAB3C, TAFA3, PPCS, CHST12, MOAP1, RRAGD, SLC35F3, SUV39H1, PTPRM, CA12, NAGPA, GPRC5C, GOLIM4, FUCA1, ITGB8, CDC25C, SH3BGRL2,
KLF11, CHST10, AHNAK2, MRGPRX4, SNRPD1, DMTN, BEND5, PPP1R16A, UNC119, PCLAF, PPP1CC, TSPAN13, RHPN2P1, HNRNPUL2, TRA2B, GPM6B, RFC3, RNF41, PTPRJ, HSD17B11, SLC31A1, SURF1, NTSR1, NGDN, CDC25A,
GNAQ, IRF2BPL, ISG15, GMFB, RAB6A, FAR1, DPP7, DCTPP1, CD96, BPHL, HACD3, GALNT5, IGFBP5, DCTN3, FKBP1A, SNRPC, VPS41, SNX17, KIF18A, NLRP3, HMGCS1, TMSB15A, PRB2, TRIP12, SLC16A6,
C1GALT1, RPL23, RARRES1, KCNN4, RGS17, PLXNB1, TEAD4, API5, PRKACB, BATF3, PRSS3P2, CIAO1, VEZF1, CTXN1, DDX47, GNPDA2, PMP22, ICAM1, SRSF7, GPD2, KISS1R, ZNF728, RAP2C, SKP2, GLS,
GAPDH, EIF2B1, RHBDD2, POLR2A, BHLHE40, SCYL2, BNIP3, PGAP6, NIPSNAP3A, PANX1, TAX1BP1, ANKRD33, UQCC2, TIMP2, ARL1, HOXB2, RBMS1, PPP2R5B, AMD1, ITGB5, ZBTB4, NDUFB6, BRSK1, STK24, GCNT3,
CD83, PRB4, PFKFB4, TMC6, SRSF3, OBI1, EBP, SLU7, TPD52L1, VGF, ATXN3, RASD2, ANXA5, MYPN, RAPGEF6, H3-3A, MKLN1, RPS6KB1, KNSTRN, KIF20B, SRI, APEH, SERGEF, MYO10, SLC5A6,
CYB5A, CHN1, ITPRIPL2, CNEP1R1, SNAPC1, MCOLN2, SPRR2F, VAMP1, TPST1, SLC31A2, TBCE, SMIM8, EGR1, ERO1A, RBM12, CLIC4, GMNN, SLC2A6, SLC26A2, KLF6, AP1S1, C1QTNF3, BTF3L4, ZNF732, ALDH3A2,
RUVBL1, FGFR1OP2, OSGEP, PIAS2, ABCC3, TCP11, PLSCR4, SLCO2B1, CAV2, HNRNPC, SLC37A4, RTN3, TANC2, BMI1, RAN, GIPC3, MSRB3, KDM3B, HELLS, MAOA, TNC, KLK1, RAB4B, NEDD4L, MFSD8,
HNRNPAB, DENND2C, HCFC1R1, RAD21, SEMA3B, THEM6, PHLDA1, FOXO4, ME1, DLG4, HM13, KIF23, SNRPN, MX2, MYO6, SENP5, COX4I1, CPSF4, DOCK11, MT2A, HMGN2, GLIPR1, EFCAB11, TPMT, TATDN3,
ATOSA, TNFRSF11B, CAV1, TIPARP, SLC35A3, PSMD12, PTGS2, INA, CPNE3, UBE2Q2, RTL8C, TMEM168, CORO1C, CNTFR, EFNA1, IFIH1, ANGEL2, RNFT2, MTURN, GRN, RNF125, DGCR6L, OLFML3, SLFN11, CCP110,
CGGBP1, CAVIN2, CSF3R, TLCD3A, SACK1D, TFPI, IGFBP7, ALCAM, TAGLN3, RACGAP1, CD68, HECTD1, PURB, HSPE1, HNRNPCL1, HINT2, IGF2R, CD164, NECAP2, NKIRAS2, RAB5B, CSTF3, BCL6, CDC42EP2, NCOR2,
HMMR, BAZ2B, PLOD2, HSPA5, AHNAK, LNPEP, RUNX1, ZNF726, SLC35F1, SLFN13, DDA1, RALGDS, CDC42, EXTL2, TSPAN3, PSMB3, DNAJC17, FBN2, HBA2, WIPI1, RRM2, CASP1, NHLRC2, CTDSPL, MRPL20,
FEM1B, FANCI, ABCC4, NCOA7, KHDRBS3, QDPR, MIMS1, CSRP2, TRPM8, GTF2F2, UBE2NL, CHST14, SFXN4, HSDL2, DHCR7, CCNG2, HBP1, COMMD8, VMP1, PHF5A, TMEM74B, ARIH2, AP2B1, RFC2, NOL3,
RGL2, ANKS6, HDDC3, CASP3, ANKRD37, UBE2L5, ZFP36L1, NR2C2, TMX3, UBE2C, STRN, DLX5, DEPDC1B, CADM4, ATG5, TIPRL, STK17B, RGS16, COL4A5, MAPK1, MRPL46, NPTX2, DNER, PTPRA, ATXN1,
KIAA2013, SEC14L1, RAB6D, POLA1, CCNYL1, PFKP, NT5E, SPRR2G, EHBP1, NTHL1, KCNMA1, SUB1, AKR1B1, PCOLCE, CLIP1, SLC41A2, ACSL1, MRPL18, FAHD2A, CBX4, NAMPT, STXBP5, UBE2H, SLC30A5, POP5,
PPARG, ZNF706, NIPSNAP3B, P4HA1, UBA6, RADX, EI24, DYNC2I1, MTHFD2L, LMTK2, CERK, MEX3C, KIF5B, COA5, RELCH, CERS2, SLC16A3, MMP7, STAMBPL1, SPRR2D, TCEA2, IFITM2, MTFR2, RABL2A, GGPS1,
NOP56, ATP6V0E2, TEDC2, EEF1A1P5
